Organism: Schizosaccharomyces pombe
Source: PomBase single-locus phenotype annotations

Genes whose perturbation gives this phenotype (1):
- cid14 (TRAMP complex poly(A) polymerase subunit Cid14): cid14delta (deletion, Other) PMID:28541282

Phenotype: increased small RNA binding
A molecular function phenotype in which an interaction between a protein and a small RNA (sRNA) is increased. One of the relevant gene products may be encoded by the mutated gene, or both the RNA and protein may be encoded by genes other than the mutated one.
Identifier: FYPO:0006069
Synonyms: increased protein-small RNA interaction; increased small regulatory RNA binding; increased sRNA binding
Parent terms: is a increased protein-RNA interaction
